cilium-dependent cell motility (GO:0060285)
Danio rerio, FishEnrichr library GO Biological Process 2018

Set type: genes annotated to a Gene Ontology biological process

Genes (21):
- ccdc39 (coiled-coil domain 39 molecular ruler complex subunit)
- cfap57 (cilia and flagella associated protein 57)
- daw1 (dynein assembly factor with WD repeats 1)
- dnaaf11 (dynein axonemal assembly factor 11)
- dnaaf2 (dynein axonemal assembly factor 2)
- dnal1 (dynein, axonemal, light chain 1)
- drc1 (dynein regulatory complex subunit 1 homolog (Chlamydomonas))
- drc2 (dynein regulatory complex subunit 2)
- LOC101885127 (acidic leucine-rich nuclear phosphoprotein 32 family member B)
- lrrc23 (leucine rich repeat containing 23)
- lrrc61 (leucine rich repeat containing 61)
- lrrcc1 (leucine rich repeat and coiled-coil centrosomal protein 1)
- lrriq1 (leucine-rich repeats and IQ motif containing 1)
- rfx3 (regulatory factor X, 3 (influences HLA class II expression))
- rsph9 (radial spoke head component 9)
- si:cabz01080295
- spef1 (sperm flagellar and cilia associated 1)
- tekt1 (tektin 1)
- tekt2 (tektin 2)
- tekt3 (tektin 3)
- tekt4 (tektin 4)
